Organism: Homo sapiens
Source: TFLink, small- and large-scale evidence

Targets (13):
ADM, BRD2, DNMT3A, FTL, FUS, HEXIM1, IER3, INTS6, KMT2A, POLR2A, SNX12, UBB, ZBTB4

Transcription factor: MDM2 (MDM2 proto-oncogene)
